# carbon-oxygen lyase activity

Organism: Aspergillus nidulans FGSC A4
Source: Gene Ontology annotations
Aspect: molecular function
Evidence codes: IEA electronic annotation

Catalysis of the breakage of a carbon-oxygen bond.

Genes annotated directly (1):
- ANIA_11038 (uncharacterized protein): enables, IEA

Further genes annotated to more specific terms (93):
acoA, acoB, AN1805, AN5994, ANIA_00080, ANIA_00613, ANIA_01403, ANIA_01594, ANIA_02121, ANIA_02537, ANIA_02577, ANIA_02580, ANIA_02896, ANIA_03031, ANIA_03252, ANIA_03277, ANIA_03629, ANIA_03782, ANIA_03950, ANIA_04714, ANIA_05000, ANIA_05191, ANIA_05273, ANIA_05300, ANIA_05359,
ANIA_05444, ANIA_05611, ANIA_05672, ANIA_05731, ANIA_05820, ANIA_06035, ANIA_06276, ANIA_06403, ANIA_06421, ANIA_06639, ANIA_06682, ANIA_06796, ANIA_07113, ANIA_07358, ANIA_07471, ANIA_07642, ANIA_07873, ANIA_08707, ANIA_08886, ANIA_09041, ANIA_09297, ANIA_09314, ANIA_09408, ANIA_10287, ANIA_10455,
ANIA_10544, ANIA_10599, ANIA_10978, ANIA_11114, ANIA_11129, ANIA_11135, aromA, cbf5, cyn1, cysD, echA, enoA, his3, ilv3, ilv3B, ilv3C, luA, lysF, mde1, mfp, pelA, pelB, pelC, pelD, pelF,
pkiC, plyA, plyB, plyC, plyD, plyE, plyF, plyG, plyH, qutE, qutR, rglA, rglB, rglC, rhgA, stcK, stcN, trpB

Identifier: GO:0016835
Parent terms: is a lyase activity
Child terms with annotated genes: hydro-lyase activity (61); carbon-oxygen lyase activity, acting on polysaccharides (19); carbon-oxygen lyase activity, acting on phosphates (10); O-acetylhomoserine sulfhydrylase activity (1); class I DNA-(apurinic or apyrimidinic site) endonuclease activity (3)
